Organism: Homo sapiens
Source: Human Phenotype Ontology gene annotations
Further genes annotated only to more specific terms: 1163

Genes with this phenotype in their diseases (58):
- GRIN2D (glutamate ionotropic receptor NMDA type subunit 2D): Non-specific early-onset epileptic encephalopathy (ORPHA:442835, frequent)
- NECAP1 (NECAP endocytosis associated 1): Non-specific early-onset epileptic encephalopathy (ORPHA:442835, frequent)
- SZT2 (SZT2 subunit of KICSTOR complex): Non-specific early-onset epileptic encephalopathy (ORPHA:442835, frequent)
- SCN8A (sodium voltage-gated channel alpha subunit 8): Non-specific early-onset epileptic encephalopathy (ORPHA:442835, frequent)
- CELF2 (CUGBP Elav-like family member 2): Non-specific early-onset epileptic encephalopathy (ORPHA:442835, frequent)
- CACNA1B (calcium voltage-gated channel subunit alpha1 B): Non-specific early-onset epileptic encephalopathy (ORPHA:442835, frequent)
- SCN3A (sodium voltage-gated channel alpha subunit 3): Non-specific early-onset epileptic encephalopathy (ORPHA:442835, frequent)
- CYFIP2 (cytoplasmic FMR1 interacting protein 2): Non-specific early-onset epileptic encephalopathy (ORPHA:442835, frequent)
- GABRA5 (gamma-aminobutyric acid type A receptor subunit alpha5): Non-specific early-onset epileptic encephalopathy (ORPHA:442835, frequent)
- KCNH5 (potassium voltage-gated channel subfamily H member 5): Non-specific early-onset epileptic encephalopathy (ORPHA:442835, frequent)
- ATP1A2 (ATPase Na+/K+ transporting subunit alpha 2): Non-specific early-onset epileptic encephalopathy (ORPHA:442835, frequent)
- EEF1A2 (eukaryotic translation elongation factor 1 alpha 2): Non-specific early-onset epileptic encephalopathy (ORPHA:442835, frequent)
- CACNA2D1 (calcium voltage-gated channel auxiliary subunit alpha2delta 1): Non-specific early-onset epileptic encephalopathy (ORPHA:442835, frequent)
- AARS1 (alanyl-tRNA synthetase 1): Non-specific early-onset epileptic encephalopathy (ORPHA:442835, frequent)
- KCNB1 (potassium voltage-gated channel subfamily B member 1): Non-specific early-onset epileptic encephalopathy (ORPHA:442835, frequent)
- UFSP2 (UFM1 specific peptidase 2): Non-specific early-onset epileptic encephalopathy (ORPHA:442835, frequent)
- CDK19 (cyclin dependent kinase 19): Non-specific early-onset epileptic encephalopathy (ORPHA:442835, frequent)
- FGF12 (fibroblast growth factor 12): Non-specific early-onset epileptic encephalopathy (ORPHA:442835, frequent)
- SCN1A (sodium voltage-gated channel alpha subunit 1): Non-specific early-onset epileptic encephalopathy (ORPHA:442835, frequent)
- TRAK1 (trafficking kinesin protein 1): Non-specific early-onset epileptic encephalopathy (ORPHA:442835, frequent)
- KCNC2 (potassium voltage-gated channel subfamily C member 2): Non-specific early-onset epileptic encephalopathy (ORPHA:442835, frequent)
- SLC1A2 (solute carrier family 1 member 2): Non-specific early-onset epileptic encephalopathy (ORPHA:442835, frequent)
- MDGA2 (MAM domain containing glycosylphosphatidylinositol anchor 2): Non-specific early-onset epileptic encephalopathy (ORPHA:442835, frequent)
- GABRB2 (gamma-aminobutyric acid type A receptor subunit beta2): Non-specific early-onset epileptic encephalopathy (ORPHA:442835, frequent)
- DNM1 (dynamin 1): Non-specific early-onset epileptic encephalopathy (ORPHA:442835, frequent)
- KCNA2 (potassium voltage-gated channel subfamily A member 2): Non-specific early-onset epileptic encephalopathy (ORPHA:442835, frequent)
- FOXG1 (forkhead box G1): Non-specific early-onset epileptic encephalopathy (ORPHA:442835, frequent)
- PACS2 (phosphofurin acidic cluster sorting protein 2): Non-specific early-onset epileptic encephalopathy (ORPHA:442835, frequent)
- SLC18A2 (solute carrier family 18 member A2): Brain dopamine-serotonin vesicular transport disease (ORPHA:352649, very frequent)
- CNKSR2 (connector enhancer of kinase suppressor of Ras 2): Non-specific early-onset epileptic encephalopathy (ORPHA:442835, frequent)
- FZR1 (fizzy and cell division cycle 20 related 1): Non-specific early-onset epileptic encephalopathy (ORPHA:442835, frequent)
- SLC13A5 (solute carrier family 13 member 5): Non-specific early-onset epileptic encephalopathy (ORPHA:442835, frequent)
- UBA5 (ubiquitin like modifier activating enzyme 5): Non-specific early-onset epileptic encephalopathy (ORPHA:442835, frequent)
- SYNGAP1 (synaptic Ras GTPase activating protein 1): Non-specific early-onset epileptic encephalopathy (ORPHA:442835, frequent)
- GABRA2 (gamma-aminobutyric acid type A receptor subunit alpha2): Non-specific early-onset epileptic encephalopathy (ORPHA:442835, frequent)
- NTRK2 (neurotrophic receptor tyrosine kinase 2): Non-specific early-onset epileptic encephalopathy (ORPHA:442835, frequent)
- ATP1A3 (ATPase Na+/K+ transporting subunit alpha 3): Non-specific early-onset epileptic encephalopathy (ORPHA:442835, frequent)
- CACNA1A (calcium voltage-gated channel subunit alpha1 A): Non-specific early-onset epileptic encephalopathy (ORPHA:442835, frequent)
- YWHAG (tyrosine 3-monooxygenase/tryptophan 5-monooxygenase activation protein gamma): Non-specific early-onset epileptic encephalopathy (ORPHA:442835, frequent)
- ATP6V1A (ATPase H+ transporting V1 subunit A): Non-specific early-onset epileptic encephalopathy (ORPHA:442835, frequent)
- SYNJ1 (synaptojanin 1): Non-specific early-onset epileptic encephalopathy (ORPHA:442835, frequent)
- AP3B2 (adaptor related protein complex 3 subunit beta 2): Non-specific early-onset epileptic encephalopathy (ORPHA:442835, frequent)
- HCN1 (hyperpolarization activated cyclic nucleotide gated potassium channel 1): Non-specific early-onset epileptic encephalopathy (ORPHA:442835, frequent)
- SLC38A3 (solute carrier family 38 member 3): Non-specific early-onset epileptic encephalopathy (ORPHA:442835, frequent)
- MYT1L (myelin transcription factor 1 like): MYT1L-related developmental delay-intellectual disability-obesity syndrome (ORPHA:647799, frequent)
- GABBR2 (gamma-aminobutyric acid type B receptor subunit 2): Non-specific early-onset epileptic encephalopathy (ORPHA:442835, frequent)
- PPP3CA (protein phosphatase 3 catalytic subunit alpha): Non-specific early-onset epileptic encephalopathy (ORPHA:442835, frequent)
- PMM2 (phosphomannomutase 2): PMM2-CDG (ORPHA:79318, occasional)
- FBXO28 (F-box protein 28): Non-specific early-onset epileptic encephalopathy (ORPHA:442835, frequent)
- GABRG2 (gamma-aminobutyric acid type A receptor subunit gamma2): Non-specific early-onset epileptic encephalopathy (ORPHA:442835, frequent)
- POLR1A (RNA polymerase I subunit A): acrofacial dysostosis Cincinnati type (OMIM:616462, 1/16)
- NUS1 (NUS1 dehydrodolichyl diphosphate synthase subunit): Non-specific early-onset epileptic encephalopathy (ORPHA:442835, frequent)
- CLTC (clathrin heavy chain): Non-specific early-onset epileptic encephalopathy (ORPHA:442835, frequent)
- DALRD3 (DALR anticodon binding domain containing 3): Non-specific early-onset epileptic encephalopathy (ORPHA:442835, frequent)
- PARS2 (prolyl-tRNA synthetase 2, mitochondrial): Non-specific early-onset epileptic encephalopathy (ORPHA:442835, frequent)
- ACTL6B (actin like 6B): Non-specific early-onset epileptic encephalopathy (ORPHA:442835, frequent)
- DEPDC5 (DEP domain containing 5, GATOR1 subcomplex subunit): Non-specific early-onset epileptic encephalopathy (ORPHA:442835, frequent)
- DHDDS (dehydrodolichyl diphosphate synthase subunit): Non-specific early-onset epileptic encephalopathy (ORPHA:442835, frequent)

Phenotype: Abnormality of coordination
Identifier: HP:0011443
Synonyms: Coordination issue
Parent terms: is a Abnormal central motor function
Child terms with annotated genes: Ataxia (1119); Slurred speech (64); Incoordination (180); Clumsiness (102); Motor impersistence (1)
